Organism: Homo sapiens
Source: Enrichr library Elsevier Pathway Collection
Set type: genes taking part in a curated pathway
Resource: http://www.transgene.ru/disease-pathways/

Genes (26):
- BCL2L11 (BCL2 like 11)
- CASP3 (caspase 3)
- CCNA1 (cyclin A1)
- CCNA2 (cyclin A2)
- CCND1 (cyclin D1)
- CCNE1 (cyclin E1)
- CDK2 (cyclin dependent kinase 2)
- CDK4 (cyclin dependent kinase 4)
- CDK6 (cyclin dependent kinase 6)
- CDKN1A (cyclin dependent kinase inhibitor 1A)
- CDKN1B (cyclin dependent kinase inhibitor 1B)
- CDKN1C (cyclin dependent kinase inhibitor 1C)
- CKS1B (CDC28 protein kinase regulatory subunit 1B)
- CUL1 (cullin 1)
- FOXO1 (forkhead box O1)
- FOXO3 (forkhead box O3)
- MDM2 (MDM2 proto-oncogene)
- MRE11 (MRE11 double strand break repair nuclease)
- NBN (nibrin)
- PARP1 (poly(ADP-ribose) polymerase 1)
- RAD50 (RAD50 double strand break repair protein)
- RB1 (RB transcriptional corepressor 1)
- RBX1 (ring-box 1)
- SKP1 (S-phase kinase associated protein 1)
- SKP2 (S-phase kinase associated protein 2)
- TP53 (tumor protein p53)

Set: SCF/SKP2 Complex
